Organism: Gallus gallus
Source: Gene Ontology annotations
Aspect: biological process
Evidence codes: IEA electronic annotation; ISS sequence or structural similarity

Genes annotated directly (2):
- NKX3-1 (NK3 homeobox 1): involved in, IEA
- ZP3 (zona pellucida sperm-binding protein 3): involved in, ISS

Further genes annotated to more specific terms (2):
- AR (androgen receptor)
- SPP1 (secreted phosphoprotein 1)

GO term: response to testosterone
Any process that results in a change in state or activity of a cell or an organism (in terms of movement, secretion, enzyme production, gene expression, etc.) as a result of a testosterone stimulus.
Identifier: GO:0033574
Synonyms: response to testosterone stimulus
Parent terms: is a response to lipid; is a response to ketone
Child terms with annotated genes: cellular response to testosterone stimulus (2)
